ZNF793 (zinc finger protein 793)
Homo sapiens, ChEA3 tissue library, prostate

Content: genes co-expressed with the factor in samples of this tissue

Co-expressed genes (300):
ZNF506, SLC35E3, CACNA1A, CRYBB2P1, FAM221A, ZNF445, RP11-307A17.2, KLRD1, RPS6KA5, KIR3DX1, CCDC125, PCDHA4, NIBAN3, ZNF347, ZNF891, WTIP, C5AR2, CYB5R5, MTO1, ACOT11, ZNF382, FAM227A, GABPB2, LRRC57, ORC4,
HERC2P8, RP11-10O17.1, ZNF562, ZFP14, CCDC122, HERC2P5, CHST12, TOGARAM2, GTF2IRD2, ZNF713, SLC27A5, FAM241A, AL023806.1, ZNF665, HELB, C4BPB, ZNF383, CA5A, ZC3H11D, ARL10, PARP15, ZNF519, KYNU, C4orf36, SLC14A2,
CCDC30, TCAF2, HINFP, OPHN1, ABCA9, TRIM72, ALG11, FGF13, TEX9, MCF2L2, ATXN3, OLA1P3, ZNF431, ABCC9, C12orf76, SMAD2, STK33, WDPCP, RP5-1000K24.2, KLHL6, ZBTB8B, AKR1B15, KCNE4, ODF2L, DPY19L2P2,
ASB3, ZNF333, RPAP2, TMEM45A, ZNF470, TTC7B, RP11-153M7.3, RP11-455G16.1, ERVW-1, ATP9B, CATSPER2, MAGI2, ZNF26, TSPAN10, TRMT9B, ZNF667, EYS, FSIP2, CDKL5, CYB5R4, SLFN12L, ZNF8, SLC60A2, ZNF850, TAF8,
MTRFR, MIPOL1, ZNF554, GSG1, KPNA5, MYLK3, ZNF774, KCNJ5, MYORG, SPN, ANKLE1, NOPCHAP1, AGO3, FAM228B, MBD5, TMEM192, ZNF493, INO80C, RILPL2, WHAMMP3, MACROD2, HYKK, CLN5, TCTN1, AP4S1,
INTU, PDE6A, SULT1B1, KLF8, GADL1, TMEM212, SSTR2, HLA-DQA1, ZNF670-ZNF695, FRK, CATSPERG, LRCH3, PLEKHA5, GALR1, TPH2, HOOK3, SAG, AC008072.1, REL, CFLAR, ZSCAN30, RP11-308D16.2, SLC9A4, CACNG8, KLHL33,
ABRAXAS1, PEAK1, SPEF2, FAM47E, DMAC2L, ZBTB25, RAD51D, REV3L, DCDC1, PEX26, KIAA1328, ACBD7, ZNF660, C2CD3, C8orf34, ATP10B, CEP43, KIAA2012, ZNF200, LINC02898, CNKSR3, SHISA9, COL28A1, TSLIG3C, BLOC1S6,
CFAP54, RILPL1, RNF125, NEDD4, ZNF37BP, B4GALNT2, TRIM73, ASTN2, AC073333.1, ZNF283, GLIPR1L2, METTL21A, GPR82, ADAMTSL3, EFHC1, DRC8, ZDHHC15, FCAR, AP1M1, AL136097.1, HTRA4, ZNF234, RP11-124L9.2, DAPK2, CAPS2,
KIF6, C15orf40, ANKS4B, ZNF70, SHPRH, GPALPP1, PPP2R2B, ZNF527, HTN1, WDR31, MORC4, APOL4, ZNF814, ZNF611, GYG2P1, TMEM182, PLA2G4C, ZNF471, AC073065.3, UNC80, KCNJ6, TBC1D8B, PTCHD1, CTC-281F24.3, ZNF483,
SFT2D2, MED9, SSBP2, TSSC2, ASPA, ZNF268, ZKSCAN3, SLC7A14, ITK, ACSF3, MPV17L, MGAT4C, TLCD2, ZNF101, IRGQ, ALPK1, GNRHR2, SHC4, PPP5D1P, ZNF556, GPR155, RABGAP1L, LRMDA, IKZF3, SEPTIN7P2,
ICA1L, CSPG4P12, KCNK6, CTD-2245F17.3, CTD-2554C21.2, ARL17B, TCF23, ZNF568, RYR3, FBXL20, KCNV1, C2orf81, POU5F2, BCAS3, ZNF233, NANOG, EPB41L4A, ORAI2, RP11-111M22.2, ABCA6, EFCAB6, MAB21L3, MDM4, BCAS4, XKR4,
NPHP3, CDH8, CACNB4, USP49, L2HGDH, TBCK, ZNF439, HIF3A, CEP112, ZNF674, ZBTB8A, ZNF280D, GOLGA8R, WHAMMP2, P2RX5-TAX1BP3, CYSLTR1, ZC3H12D, HTN3, MLANA, FLRT2, PTGES3L, LINC02210, ACSM2A, LTO1, SMG1P7
